GOCC_DENSE_CORE_GRANULE_LUMEN
Homo sapiens, MSigDB 2026.2.Hs, GO cellular component

dense core granule lumen

Exact source: GO:0098898

Members (6):
GHRL, PENK, PDYN, VPS13A, HCRT, IGF1
